prostate cancer
Homo sapiens, PTMsigDB

Category: disease-associated sites curated by PhosphoSitePlus

Proteins with sites that go up (29):
- ARHGEF2 (Rho/Rac guanine nucleotide exchange factor 2): S885 up; PMID 20406887
- CALD1 (caldesmon 1): S789 up; PMID 22197205
- CREB1 (cAMP responsive element binding protein 1): S119 up; S115 up; PMID 12900420, 33846571
- DBN1 (drebrin 1): S142 up; PMID 28319065
- EIF4E (eukaryotic translation initiation factor 4E): S209 up; PMID 20679199
- ETV1 (ETS variant transcription factor 1): S216 up; PMID 23774214
- GRB2 (growth factor receptor bound protein 2): Y160 up; PMID 26103942
- LIFR (LIF receptor subunit alpha): S1044 up; PMID 30851421
- MAPKAPK5 (MAPK activated protein kinase 5): S354 up; PMID 35064619
- NDRG1 (N-myc downstream regulated 1): S330 up; PMID 33398037
- NEK1 (NIMA related kinase 1): T141 up; PMID 30928383
- NFATC1 (nuclear factor of activated T cells 1): S335 up; T154 up; S256 up; S153 up; T338 up; T339 up; S257 up; S278 up; S245 up; S269 up; S151 up; PMID 31730483
- P62805: K20-m3 up
- PAK4 (p21 (RAC1) activated kinase 4): S474 up; PMID 29849120
- PAWR (pro-apoptotic WT1 regulator): S231 up; PMID 24457960
- PIK3R1 (phosphoinositide-3-kinase regulatory subunit 1): K513-ub up; K519-ub up
- PKM (pyruvate kinase M1/2): K305-ac up
- PKP3 (plakophilin 3): Y195 up; PMID 25501895
- PTK2 (protein tyrosine kinase 2): Y861 up; PMID 25868388
- RUNX2 (RUNX family transcription factor 2): S312 up; PMID 25867060
- SNAI2 (snail family transcriptional repressor 2): S158 up; PMID 29849120
- SQSTM1 (sequestosome 1): S272 up; T269 up; PMID 26279575
- SRC (SRC proto-oncogene, non-receptor tyrosine kinase): Y419 up; PMID 17045208
- STAT3 (signal transducer and activator of transcription 3): S727 up; Y705 up; K685-ac up; PMID 18829527, 19147545
- STK4 (serine/threonine kinase 4): T120 up; T183 up; PMID 22619175
- TLN1 (talin 1): S425 up; PMID 24793790
- TNIK (TRAF2 and NCK interacting kinase): S764 up; PMID 30901730
- TNK2 (tyrosine kinase non receptor 2): Y284 up; PMID 20623637
- WWOX (WW domain containing oxidoreductase): Y33 up; PMID 15580310

Proteins with sites that go down (5):
- CTNNB1 (catenin beta 1): T120 down; PMID 22511927
- CERS2 (ceramide synthase 2): S248 down; PMID 33852174
- HSD17B4 (hydroxysteroid 17-beta dehydrogenase 4): K669-ac down
- MKNK2 (MAPK interacting serine/threonine kinase 2): S74 down; PMID 32170339
- ATP1A1 (ATPase Na+/K+ transporting subunit alpha 1): Y260 down; PMID 30120256

Proteins with sites that go both ways (2):
- P68431: T6 up; K9-m3 down; K4-m3 up; K4-m1 down; T11 up; K14-ac down; K23-ac down; K9-ac down; K18-ac down
- AR (androgen receptor): S579 up; S310 down; S651 up; S792 down; S96 down; S215 up; S83 up; S16 up; S258 up; S426 up; S516 up; Y535 up; K846-ub up; PMID 27902483, 12015328, 23945560, 23321516, 32846021, 21799006 and 1 more
